# interhyal-hyosymplectic joint

Organism: Danio rerio
Source: ZFIN single-gene phenotypes, by affected structure or process
Aspect: zebrafish anatomy

Joint that articulates the interhyal element and the hyosymplectic element.  The interhyal-hyosymplectic joint is paired.

Genes whose perturbation gives this phenotype (2):
- irx7 (iroquois homeobox 7): (chondrocyte increased amount) irx7<el538/el538>; el10Tg; el483Tg ZDB-PUB-151112-6; (cartilage development increased process quality) irx7<el538/el538> ZDB-PUB-151112-6; (chondrocyte increased size) irx7<el538/el538> ZDB-PUB-151112-6; 2 more
- fsta (follistatin a): (absent) fsta<el624/el624> ZDB-PUB-170715-7; (malformed) fsta<el624/el624> ZDB-PUB-170715-7

Identifier: ZFA:0005860
Parent terms: is a joint
